ON-bipolar cell - Eye
Homo sapiens, Enrichr library HuBMAP ASCTplusB augmented 2022

Set type: marker genes of a cell type
Resource: https://hubmapconsortium.github.io/ccf-asct-reporter/

Genes (101):
KLHL29 ZXDA PPP1R12B PTPRS RP11-1277A3.2 UBAP1L ZXDB PRPH2 C3orf18 ASAP3 TRPC1 KATNIP ADAMTSL4 GPR135 PTPN13 TSPYL4 CCDC136 COL8A2 POGLUT3 ZNF841 CH17-258A22.4 COLGALT2 TNFRSF19 CACNA1C DNAH10OS
NID2 DCLK2 RGN APLP1 GPSM1 RP11-23J9.7 CYP7B1 CSMD2 SLC16A2 BLTP3B ANKRD33B ZFYVE9 ASIC1 ADGRA2 ARHGEF25 SYT11 FBXO10 CRISPLD2 DLG4 ZNF510 EVC CACNA2D1 FLRT2 PCBP3 ZRANB1
KIAA1614 ZNF436 SARM1 SLC7A2 CACNB1 CPT1C GABBR1 SLC2A10 ITPR1 ZNF154 SPTBN4 EML1 FZD1 PCOLCE2 PCDHGA7 TGFB3 PRX CCBE1 CPZ NTNG2 LEPR ANKRD24 NOTCH2 HHIPL1 IFT140
SLC2A12 PSD PCDHGA4 ZNF699 SETBP1 BSN DZIP1 RUSC2 NPR2 FAM120C UNC119 PPFIA4 P3H3 RBMS3 SPIN3 KIF7 MAP1A ADARB1 GNB3 PCDHGA9 ENOX1 GPR173 SFRP4 ZSCAN20 GFRA1
MAP3K12
